Set: dermal bone morphogenesis (GO:0061972)
Species: Danio rerio
Database: FishEnrichr library GO Biological Process GeneRIF Predicted zscore
Set type: genes predicted for the term from their co-expression with genes already linked to it

Genes (95):
stac3, loxl3b, sec31a, amotl2a, crabp2a, chrnd, cav3, col2a1a, wnt5b, egf, plod1a, igfbp3, col9a1b, hes1, mylpfa, mdka, shhb, cav1, krt8, unc45b, klf6a, sparc, atp2a1, sulf1, inppl1a,
frem3, jam3b, ntn1b, ybx1, slit3, naca, gli2b, yap1, bmp3, fzd7a, vclb, smyd1b, entpd5a, cdh2, lamb1a, wls, boc, tgfb3, gli2a, creb3l2, col4a5, zeb1b, meis1b, col2a1b, tnnt2c,
fzd2, notch3, frem1b, cemip2, col4a6, smyhc1, col18a1a, myh10, ngs, igf2bp1, aplnra, dtnba, smo, rasl11b, sdc2, rpl5a, rock2a, dld, ephb4b, fgfr2, ism1, ldb3a, id1, trpv4, pard6gb,
foxc1a, col11a2, meis3, ppp2r3a, myo18ab, dusp6, ewsr1a, tnnt3a, net1, hmcn2, ajuba, smad1, fgf3, akt2, fbn3, ihhb, ackr3b, qkia, cdon, abcc6a
